Organism: Homo sapiens
Source: miEAA, miRPathDB GO Biological process mature

microRNAs (5):
hsa-miR-1-3p hsa-miR-1302 hsa-miR-196b-5p hsa-miR-574-3p hsa-miR-619-3p

microRNA set: positive regulation of protein dephosphorylation
